# Dimethylglycine Dehydrogenase Deficiency

Organism: Homo sapiens
Source: SMPDB, Enrichment Map gene sets

Genes (24):
AGXT, ALAS1, ALDH2, AMT, CTH, DLD, DMGDH, GAMT, GARS1, GATM, GCAT, GLDC, GLYCTK, GNMT, MAOA, PHGDH, PSAT1, PSPH, SARDH, SARS1, SDS, SHMT1, SHMT2, SRR

Identifier: SMP0000484
